Bone_matrix
Homo sapiens, Enrichr library Jensen TISSUES

Set type: genes or proteins expressed in a tissue or cell type
Resource: http://tissues.jensenlab.org/

Genes (44):
PTHLH BMP7 SP7 NFATC1 SPARC BGLAP PHEX FGF23 MMP9 OGN MMP13 DCN BMP4 BGN CALCA MGP IGF1 SUSD5 CTSS COL1A1 TNFRSF11A BMP2 SPP1 CTSK VTN
MMP1 FGF2 SPP2 ALPL RUNX2 MEPE IBSP HEBP1 TGFB1 TNFRSF11B AHSG SOST CLCN7 BMP3 IGF2 DDX3X ACP5 PTH NELL1
